Organism: Macaca mulatta
Source: Gene Ontology annotations
Aspect: molecular function
Evidence codes: IBA biological aspect of ancestor; IEA electronic annotation

Genes annotated directly (1):
- DCAF1 (DDB1 and CUL4 associated factor 1): enables, IEA; IBA

GO term: histone H2AT120 kinase activity
Catalysis of the reaction: histone H2A-threonine (position 120) + ATP = histone H2A-phosphothreonine (position 120) + ADP. This reaction is the addition of a phosphate group to the threonine residue at position 120 of histone H2A.
Identifier: GO:1990244
Synonyms: histone H2A-T120 kinase activity; histone H2AS120 kinase activity; histone kinase activity (H2A-T120 specific); histone threonine kinase activity (H2A-T120 specific)
Parent terms: is a protein serine/threonine kinase activity; is a histone H2A kinase activity
